Cowpox virus CPXV092 protein (gene: CPXV092 CDS)
Homo sapiens, Enrichr library Virus-Host PPI P-HIPSTer 2020

Set type: human proteins that interact, or are predicted to interact, with a virus or viral protein
Resource: http://phipster.org/

Genes (19):
TERF1, YWHAH, FEN1, YWHAQ, STAT1, SRC, PCNA, ESR1, TERF2, AHCY, YWHAG, BRCA1, YWHAZ, YWHAE, SFN, GRB2, YWHAB, EXO1, STAT3
